Gene list: kinase activity
Species: Homo sapiens
Database: Harmonizome dataset GO Molecular Function Annotations 2023
Description: Catalysis of the transfer of a phosphate group, usually from ATP, to a substrate molecule. (Gene Ontology, GO_0016301)
Link: http://amigo.geneontology.org/amigo/term/GO:0016301
Set type: molecular function
Association: gene-molecular function associations from curated gene annotations
Measurement: association by literature curation

Genes (107):
GALK2, IRAK4, PGK2, STK39, BCKDK, SEPHS1, MVK, ITPKC, CDK9, AGK, NMRK1, PIK3CD, PRKD1, PKMYT1, POMK, TRIB3, COASY, ACVR2A, EPHA4, SYK, MAP4K4, COQ8A, DGKE, NADK, CDK1,
IPMK, IP6K1, ITPKA, PIK3CG, AKT1, IPPK, TKFC, GCK, IP6K3, PIK3CB, PPIP5K1, SPHK1, RFK, IRAK1, DGKA, ACVRL1, MTOR, UPRT, ITPKB, CAMK2A, GK3, CKMT1A, IP6K2, DGKZ, TAOK1,
SHPK, PGM2L1, TRRAP, ADPGK, PIK3C3, LYN, GSK3B, CDC7, CCL3, PANK2, CDK5R1, DOLK, CHKA, CHKB, PAPSS1, SEPHS2, PSTK, ETNK1, LRRK2, NMRK2, FCSK, PANK3, MAPK15, HYKK, SPHK2,
PRKD3, DCAKD, ETNK2, GLYCTK, FN3KRP, PINK1, PDXK, MASTL, PKN2, BMPR2, ABL1, CERKL, PAPSS2, EIF2AK2, PGK1, CKMT2, PMVK, PPIP5K2, PANK1, CSNK2A1, PIK3CA, FN3K, NEK1, CKM, CCL15,
PI4KA, PANK4, CDK5, CDKL5, IDNK, TAF1, NADK2
